microRNA set: EVL
Species: Homo sapiens
Database: miEAA, NPInter mature

microRNAs (20):
hsa-miR-139-3p, hsa-miR-186-3p, hsa-miR-216a-3p, hsa-miR-221-3p, hsa-miR-27b-3p, hsa-miR-296-3p, hsa-miR-3064-3p, hsa-miR-324-3p, hsa-miR-335-3p, hsa-miR-3681-3p, hsa-miR-375-3p, hsa-miR-377-3p, hsa-miR-485-3p, hsa-miR-491-3p, hsa-miR-493-5p, hsa-miR-495-3p, hsa-miR-5688, hsa-miR-6504-3p, hsa-miR-665, hsa-miR-892c-3p
